nuclear-transcribed mRNA catabolic process
Sus scrofa, Gene Ontology annotations

The chemical reactions and pathways resulting in the breakdown of nuclear-transcribed mRNAs in eukaryotic cells.

Identifier: GO:0000956
Synonyms: nuclear mRNA breakdown; nuclear mRNA catabolism; nuclear mRNA degradation
Parent terms: is a mRNA catabolic process
Child terms with annotated genes: nuclear-transcribed mRNA catabolic process, nonsense-mediated decay (24); nuclear-transcribed mRNA catabolic process, deadenylation-dependent decay (22); nuclear-transcribed mRNA poly(A) tail shortening (11); deadenylation-dependent decapping of nuclear-transcribed mRNA (7); nuclear-transcribed mRNA catabolic process, deadenylation-independent decay (4); nuclear-transcribed mRNA catabolic process, non-stop decay (4); nuclear-transcribed mRNA catabolic process, no-go decay (6); nuclear mRNA surveillance (13); histone mRNA catabolic process (9)
Aspect: biological process
Evidence codes: IBA biological aspect of ancestor; IEA electronic annotation

Genes annotated directly (1):
- XRN1 (5'-3' exoribonuclease 1): involved in, IEA; IBA

Genes annotated directly: involved in, IEA (15):
PNRC1, UPF1, EXOSC4, NBDY, DHX34, EXOSC9, LSM4, DIS3L2, THRAP3, DIS3, LSM1, RC3H1, NBAS, PNRC2, LSM7

Genes annotated directly: involved in, IBA (8):
EXOSC2, EXOSC3, LOC110258617, MRTO4, NCBP2, NCBP2L, SKIC3, XRN2

Further genes annotated to more specific terms (59):
A0A8W4FAS7 ANGEL1 ATM CNOT1 CNOT3 CNOT6 CNOT9 CSDE1 CTIF DCP1A DCP1B DCP2 DCPS EDC3 EDC4 EIF4A3 EXOSC1 EXOSC6 EXOSC7 EXOSC8 HBS1L HNRNPM LOC110258923 MAGOH MAGOHB
MTPAP N4BP2 NCBP1 NOCT PABPN1L PAN2 PAN3 PARN PATL1 PDE12 PDE6C PELO PNLDC1 PYM1 RBM8A RC3H2 RNPS1 SAMD4B SKIC2 SMG1 SMG5 SMG6 SMG8 SMG9 SPG11
SSB SWT1 TENT2 TESK1 UPF2 UPF3A UPF3B ZCCHC7 ZFP36L1
